acute chest syndrome
Drosophila melanogaster, Alliance of Genome Resources disease annotations

A lung disease that involves a vasoocclusive crisis of the pulmonary vasculature seen in patients with sickle cell anemia. The crisis is initiated by a lung infection, and the resulting inflammation and loss of oxygen tension leads to sickling of red cells and further vasoocclusion. The disease has symptom fever, has symptom pleuritic chest pain, has symptom tachypnea, has symptom cough, has symptom hypoxemia, has symptom marked leukocytosis, and has symptom diffuse infiltrates on chest radiograph.

Identifier: DOID:1584
Synonyms: acute chest syndrome in sickle cell disease; Acute Chest Syndromes
Parent terms: is a sickle cell anemia; is a syndrome; is a lung disease; is a Respiration Disorders
Evidence codes: IEA electronic annotation

Associated genes (8):
- GstT4 (Glutathione S transferase T4): implicated via orthology, IEA based on GSTT1 (Hsa)
- glob1 (globin 1): implicated via orthology, IEA based on HBB (Hsa)
- Ho (Heme oxygenase): implicated via orthology, IEA based on HMOX1 (Hsa)
- GstT1 (Glutathione S transferase T1): implicated via orthology, IEA based on GSTT1 (Hsa)
- GstT2 (Glutathione S transferase T2): implicated via orthology, IEA based on GSTT1 (Hsa)
- Cortactin (cortactin): implicated via orthology, IEA based on CTTN (Hsa)
- GstT3 (Glutathione S transferase T3): implicated via orthology, IEA based on GSTT1 (Hsa)
- Nos (Nitric oxide synthase): implicated via orthology, IEA based on NOS3 (Hsa)
